Organism: Arabidopsis thaliana
Source: Gene Ontology annotations
Aspect: molecular function
Evidence codes: IEA electronic annotation

Genes annotated directly (2):
- NAGS1 (N-acetyl-l-glutamate synthase 1): enables, IEA
- NAGS2 (N-acetyl-l-glutamate synthase 2): enables, IEA

Further genes annotated to more specific terms (2):
NSI, AT2G37500

GO term: L-amino-acid N-acetyltransferase activity
Catalysis of the reaction: acetyl-CoA + a L-amino acid = CoA + an N-acetyl-L-amino-acid. In some cases other acetyl containing molecules can be used as donor.
Identifier: GO:0140085
Parent terms: is a amino acid acyltransferase activity
Child terms with annotated genes: L-glutamate N-acetyltransferase activity, acting on acetyl-CoA as donor (3); L-glutamate N-acetyltransferase activity, acting on acetyl-L-ornithine as donor (3); L-lysine N6-acetyltransferase activity, acting on acetyl phosphate as donor (1)
